Organism: Mus musculus
Source: CellMarker 2.0
Tissue: Connective tissue
Condition: normal

Marker genes (1):
- Scx (scleraxis scleraxis bHLH transcription factor): experiment (PMID 34158501)

Cell type: Tendon cell, Connective tissue
Cell Ontology: CL:0000388
Papers: Unexpected contribution of fibroblasts to muscle lineage as a mechanism for limb muscle patterning. Nature communications 2021 (PMID 34158501)
